Organism: Homo sapiens
Source: Enrichr library Virus-Host PPI P-HIPSTer 2020
Set type: human proteins that interact, or are predicted to interact, with a virus or viral protein
Resource: http://phipster.org/

Genes (69):
SART3, LRRK2, SYVN1, TRIM28, SRSF12, CDK2, PTBP1, YY1, YWHAE, PABPC1, PCNA, ESR1, TARS1, YWHAQ, RBM8A, DYNLL1, RBMY1A1, PFAS, RB1, EP300, APP, HNRNPA3, YWHAH, YWHAG, EGFR,
PABPC4L, HNRNPA2B1, ELAVL1, FN1, YWHAZ, BRD4, RBL1, SFN, PABPC5, NPM1, LILRB1, HSP90AA1, STAT1, RPL24, RBM38, BAG3, RBMY1E, GRB2, UBD, STAT3, RPS20, HNRNPR, RBM4, U2AF2, GRSF1,
VCAM1, ATM, SUPT5H, B2M, RBL2, NOL8, SUMO2, CSNK2A1, SRC, YWHAB, RBM45, HNRNPA1, SRSF9, BRCA1, GSK3B, ARHGEF4, CTNNB1, TTN, TRIB3

Gene list: Human papillomavirus type 45 early protein (gene: E2)
